COG complex
Candida tropicalis MYA-3404, Gene Ontology annotations

A multisubunit tethering complex of the CATCHR family (complexes associated with tethering containing helical rods) that has a role in tethering vesicles to the Golgi prior to fusion. Composed of 8 subunits COG1-8.

Identifier: GO:0017119
Synonyms: conserved oligomeric Golgi complex; Golgi transport complex
Parent terms: is a vesicle tethering complex; part of Golgi apparatus
Aspect: cellular component
Evidence codes: IEA electronic annotation

Genes annotated directly (1):
- CTRG_01523 (Golgi transport complex subunit): part of, IEA
